transposase activity
Pseudomonas aeruginosa PAO1, Gene Ontology annotations

Catalysis of the transposition of transposable elements or transposons. Transposases are involved in recombination required for transposition and are site-specific for the transposon/transposable element.

Identifier: GO:0004803
Parent terms: is a catalytic activity, acting on DNA
Aspect: molecular function
Evidence codes: IEA electronic annotation

Genes annotated directly: enables, IEA (9):
PA0445, PA0979, PA0983, PA0986, PA1154, PA1368, PA1937, PA3144, PA3867
